# positive regulation of peptidyl-tyrosine phosphorylation (GO:0050731)

Organism: Rattus norvegicus
Source: miEAA, GO Annotations indirect mature

microRNAs (30):
rno-miR-1-3p, rno-miR-124-3p, rno-miR-125b-5p, rno-miR-130a-3p, rno-miR-132-3p, rno-miR-150-5p, rno-miR-181a-5p, rno-miR-181c-5p, rno-miR-195-5p, rno-miR-199a-5p, rno-miR-203a-3p, rno-miR-206-3p, rno-miR-21-5p, rno-miR-212-3p, rno-miR-221-5p, rno-miR-27a-3p, rno-miR-290, rno-miR-29a-3p, rno-miR-29b-3p, rno-miR-29c-3p, rno-miR-30a-5p, rno-miR-30b-5p, rno-miR-30c-5p, rno-miR-30e-5p, rno-miR-320-3p,
rno-miR-335, rno-miR-34a-3p, rno-miR-34a-5p, rno-miR-382-5p, rno-miR-542-3p
